Disease: Dysbetalipoproteinemia due to Defect in Apolipoprotein E-d
Species: Rattus norvegicus
Database: Rat Genome Database disease ontology annotations
Identifier: DOID:9000936
Parent terms: is a Dyslipidemias
Evidence codes: ISO sequence orthology

Genes annotated directly (1):
- Apoe (apolipoprotein E): ISO from ClinVar PMID:10432380
